H3K27me3_Pancreatic Islets
Homo sapiens, Harmonizome dataset Roadmap Epigenomics Histone Modification Site Profiles

Set type: histone modification site profile
Association: gene-histone modification site profile associations by modification of histone near gene in cell or tissue
Measurement: histone DNA-binding by ChIP-seq

Genes (577):
A2ML1, A4GALT, ACHE, ACSBG1, ACSM4, ACSS3, ACTA1, ACTG2, ADAM12, ADAM30, ADAM5, ADAMTS12, ADAMTS18, ADAMTS20, ADAMTS9-AS2, ADAMTSL5, ADCYAP1, ADGRE1, ADGRG6, ADGRG7, ADGRL4, ADM2, ADRA1A, AGBL1, AGXT2,
AIF1L, ANGPT4, ANKRD18B, ANKRD18DP, ANKRD34C, ANO6, ANPEP, ANTXR1, ANTXR2, ANXA2P2, APBA2, APBB1IP, APOA2, APOE, ARB2BP, ARHGAP40, ARID3C, ARMC3, ART1, ASPG, ATP6V0A4, ATP8B1, ATXN8OS, AZGP1, BCAT1,
BCL6B, BHLHA9, BMAL2, BMP3, BOLL, BRINP3, C14orf39, C1QTNF12, C1QTNF2, C3orf80, C9orf50, CA10, CA3, CABLES1, CACNG3, CALB1, CALHM4, CASQ2, CBLN4, CBY2, CCDC172, CCDC27, CCL11, CCNA1, CCNP,
CCR2, CD177, CD1E, CD3E, CD3G, CD79B, CDH11, CDH12, CDX4, CFTR, CGREF1, CLC, CLCF1, CLDN18, CLDN5, CLEC12A, CLEC12B, CLXN, CMKLR1, CNTNAP2, CNTNAP5, COL11A1, COL21A1, COL23A1, COL4A5,
COL4A6, COL6A5, COL7A1, COL8A1, COL9A1, COPZ2, CPN1, CPVL, CREB3L3, CRH, CRISP2, CSF2RA, CSHL1, CSPG4, CST6, CTSL3P, CTSLP8, CTTNBP2, CXCL12, CXCR2, CXCR4, CYP4F22, CYP4X1, CYTL1, DAW1,
DBH, DCLK1, DDAH1, DDIT4L, DGKI, DGKK, DIO3OS, DKK1, DKK3, DLEC1, DLK2, DLX4, DMRT3, DNAAF3, DNAH11, DOC2GP, DOCK10, DOCK8, DPF1, DPP4, DPPA4, DPYSL3, DRAXIN, DRC11, DRD1,
DRD5, DTHD1, DUSP2, DYNLT5, EBI3, ECEL1P2, ECRG4, EDNRA, EGFL6, EMX1, EOMES, EPHA10, EPHA6, EPS8L3, ESAM, ESX1, ESYT3, ETS1, F2RL3, FABP1, FAM131B, FAM163A, FAM178B, FANCD2OS, FCN1,
FGF10, FGF5, FHL3, FIBIN, FIGN, FLJ36000, FOXA1, FOXI1, FOXR1, FSTL3, FUT9, FXYD1, GABRA2, GABRG1, GABRQ, GALNTL6, GALR3, GCKR, GCM2, GCSAML, GFRA2, GFRA3, GH1, GHRH, GHRHR,
GLDC, GLT1D1, GMNC, GNG11, GPR25, GREM1, GRHL2, GRIA1, GRID2, GRIN2B, GRM7, GRP, H2AC15, H2AC25, H2BC15, H2BC26, HAPLN1, HCG4, HCRTR2, HEPACAM, HES7, HHIPL1, HK2, HMCN1, HOXD13,
HPGD, HS3ST1, HS3ST6, HSPA7, HSPB2, HSPB2-C11orf52, HTR1A, HTR6, IGDCC3, IGF1, IGF2, IGF2BP1, IGFN1, IGLL5, IHO1, IKZF1, IL12B, ISM2, ITGA4, ITGB2, KALRN, KAZN, KCNAB1, KCNMB1, KCNQ1DN,
KCNV1, KEL, KHDRBS2, KIAA1217, KIRREL3, KLF2, KPLCE, KRT83, KRTAP12-3, LAMA2, LAMA4, LAPTM5, LATS2, LAYN, LCE2D, LCE6A, LDHAL6A, LDHB, LGALS14, LHCGR, LHFPL3, LHX3, LIM2, LINC00028, LINC00485,
LMO3, LOC100128714, LOC100129924, LOC100130673, LOC100131635, LOC100631378, LOC255654, LOC283731, LOC284933, LOC285768, LOC286059, LOC341056, LOC392232, LOC400548, LOC442028, LOC442497, LOC644936, LOC646214, LOC646999, LOXL2, LPCAT2, LRG1, LRRC15, LRRC25, LRRC30,
LRRTM1, LRRTM3, LUM, LUZP2, LY6H, LYZL6, MCIDAS, MCOLN2, MEDAG, MEGF6, MEOX2, MET, MFSD2B, MGLL, MINAR1, MIP, MIR1204, MIR203A, MIR203B, MIR3143, MIR34C, MIR373, MIR4310, MIR4321, MIR4330,
MIR4508, MIR4634, MIR548A1, MIR549A, MIR604, MMP3, MOS, MRGPRX2, MSRB3, MT1H, MT3, MT4, MUC12, MYO1H, MYO7B, MYOCD, NANOS2, NAT16, NBPF10, NCKAP1L, NCR1, NECTIN4, NHSL2, NIBAN1, NID1,
NKX2-1, NLRC3, NLRP12, NLRP13, NMBR, NOBOX, NOX5, NPHS2, NPY, NPY5R, NR5A1, NRXN3, NT5E, NTNG1, NUP210P1, NUTM1, NXPH2, OAS2, ODAPH, OLFM3, OLFM4, OOSP2, OPRM1, OR10A3, OR10G2,
OR10H4, OR10V1, OR10V2P, OR11H6, OR13J1, OR14C36, OR1J2, OR1M1, OR1N1, OR2B2, OR2D2, OR2K2, OR2S2, OR2W1, OR2Z1, OR4D2, OR4K2, OR51B2, OR51I1, OR52B4, OR5AP2, OR5AU1, OR5E1P, OR5L2, OR5P3,
OR6B3, OR6F1, OR6K2, OR6N2, OR6P1, OR6T1, OR6Y1, OR7D4, OSBPL1A, OSR1, OSR2, OVGP1, OXR1, OXT, P2RX5, P2RX5-TAX1BP3, P2RY2, PATE1, PCDHB2, PCDHGA2, PCOLCE2, PDE4B, PDZRN4, PF4, PHLDA2,
PKD2L1, PKHD1L1, PKP1, PLA2G2D, PLA2G7, PLAAT5, PLAT, PLD5, PLEKHA8P1, PLTP, POPDC1, POU2F2, PPARG, PPBP, PPP1R17, PPP1R1B, PRAC1, PRAC2, PREX2, PRKAG3, PROB1, PROM1, PRR16, PRR23A, PRR23C,
PRR35, PRSS50, PSKH2, PTGER3, PZP2P, RALYL, RASSF1, RASSF9, RBM20, RCSD1, RDH16, REG1CP, RELN, RETN, RGCC, RHBDF1, RNASE12, ROCK1P1, ROR2, RPL29P2, RPL39L, RSPO2, S100A7, S1PR1, SEMA3C,
SEMA4A, SEMA6D, SERPINA13P, SERPINB7, SERPING1, SERTM1, SFTA1P, SH2D3A, SHE, SHISAL2A, SIRPB1, SIRPG, SIX1, SIX2, SLC10A4, SLC15A3, SLC16A3, SLC17A6, SLC22A3, SLC26A5, SLC2A14, SLC30A10, SLC4A11, SLC5A5, SLC60A1,
SLC6A7, SLC7A11, SLC9A3, SLFN13, SMCP, SMIM3, SOSTDC1, SOX2, SP7, SP9, SPACA1, SPAG6, SPARC, SPATC1, SPESP1, SPHKAP, SPOCK2, SPOCK3, SPRR2G, SPTBN5, SRD5A2, SRPRB, SSPN, SSUH2, ST8SIA4,
STEAP4, SVEP1, SYCP1, SYNE1, TAAR6, TACR3, TAS2R40, TCF23, TESPA1, TGFBR2, THSD1, TLR2, TM4SF20, TM4SF5, TMC3, TMC5, TMC7, TMEM213, TMEM26, TMEM273, TNFRSF10A, TNFRSF10A-DT, TNFRSF8, TPM1, TPO,
TRHR, TRIM58, TRPA1, TRPC2, TRPC4, TRPM3, TSPAN18, TTBK1, TTC29, TTC9B, TTLL2, UCMA, UGT1A4, UGT1A5, UGT3A2, UNC45B, VASH2, VENTX, WDR86, WFDC9, WIF1, ZAR1, ZG16B, ZNF114, ZNF232,
ZNF804B, ZPBP2
